PMC6606589-41467 2019 10756 MOESM5 ESM.xlsx-Microglia Up-Index
Homo sapiens, Enrichr library Rummagene signatures

Study: PMC6606589
Set type: gene sets mined from supplementary tables of open-access papers
Resource: https://rummagene.com/

Labelled up (125):
- FRMPD4 (FERM and PDZ domain containing 4)
- PLP1 (proteolipid protein 1)
- ENOX1 (ecto-NOX disulfide-thiol exchanger 1)
- FAM13C (family with sequence similarity 13 member C)
- COX20 (cytochrome c oxidase assembly factor COX20)
- P2RY14 (purinergic receptor P2Y14)
- PDE1C (phosphodiesterase 1C)
- JAKMIP2 (janus kinase and microtubule interacting protein 2)
- ADGRL3 (adhesion G protein-coupled receptor L3)
- GDI1 (GDP dissociation inhibitor 1)
- PLEKHA5 (pleckstrin homology domain containing A5)
- PTMA (prothymosin alpha)
- FIGN (fidgetin, microtubule severing factor)
- POLR2F (RNA polymerase II, I and III subunit F)
- MEIS2 (Meis homeobox 2)
- SORBS2 (sorbin and SH3 domain containing 2)
- TF (transferrin)
- PRDM16 (PR/SET domain 16)
- ITGB8 (integrin subunit beta 8)
- PHACTR3 (phosphatase and actin regulator 3)
- IL1RAPL1 (interleukin 1 receptor accessory protein like 1)
- SNX14 (sorting nexin 14)
- HIVEP2 (HIVEP zinc finger 2)
- NCAM1 (neural cell adhesion molecule 1)
- GRM3 (glutamate metabotropic receptor 3)
- CARNS1 (carnosine synthase 1)
- DCLRE1C (DNA cross-link repair 1C)
- RASGRF2 (Ras protein specific guanine nucleotide releasing factor 2)
- SLC24A2 (solute carrier family 24 member 2)
- PPP2R2C (protein phosphatase 2 regulatory subunit Bgamma)
- DNAJC6 (DnaJ heat shock protein family (Hsp40) member C6)
- SPOCK3 (SPARC (osteonectin), cwcv and kazal like domains proteoglycan 3)
- PEX2 (peroxisomal biogenesis factor 2)
- ADARB2 (adenosine deaminase RNA specific B2 (inactive))
- SLCO3A1 (solute carrier organic anion transporter family member 3A1)
- ANAPC7 (anaphase promoting complex subunit 7)
- CDIP1 (cell death inducing p53 target 1)
- PLLP (plasmolipin)
- EFNA5 (ephrin A5)
- NEO1 (neogenin 1)
- MOSMO (modulator of smoothened)
- ATP8A1 (ATPase phospholipid transporting 8A1)
- HEPACAM (hepatic and glial cell adhesion molecule)
- UNC5D (unc-5 netrin receptor D)
- MPDZ (multiple PDZ domain crumbs cell polarity complex component)
- CA2 (carbonic anhydrase 2)
- TACC2 (transforming acidic coiled-coil containing protein 2)
- PHYHIPL (phytanoyl-CoA 2-hydroxylase interacting protein like)
- CRK (CRK proto-oncogene, adaptor protein)
- UBC (ubiquitin C)
- CDH20 (cadherin 20)
- PCDH9 (protocadherin 9)
- SLC44A1 (solute carrier family 44 member 1)
- TIAL1 (TIA1 cytotoxic granule associated RNA binding protein like 1)
- RUNX1T1 (RUNX1 partner transcriptional co-repressor 1)
- DOCK3 (dedicator of cytokinesis 3)
- PPFIA2 (PPFI scaffold protein A2)
- PLPP5 (phospholipid phosphatase 5)
- TMEM145 (transmembrane protein 145)
- KLHL32 (kelch like family member 32)
- THBS2 (thrombospondin 2)
- NTM (neurotrimin)
- MOG (myelin oligodendrocyte glycoprotein)
- PTPRD (protein tyrosine phosphatase receptor type D)
- EFR3B (EFR3 homolog B)
- MYRF (myelin regulatory factor)
- CCP110 (centriolar coiled-coil protein 110)
- SEMA3B (semaphorin 3B)
- STK32C (serine/threonine kinase 32C)
- DAAM2 (dishevelled associated activator of morphogenesis 2)
- TMED2 (transmembrane p24 trafficking protein 2)
- DLG1 (discs large MAGUK scaffold protein 1)
- FA2H (fatty acid 2-hydroxylase)
- DYNLRB1 (dynein light chain roadblock-type 1)
- EEIG1 (estrogen-induced osteoclastogenesis regulator 1)
- DGKG (diacylglycerol kinase gamma)
- EDIL3 (EGF like and discoidin domains 3)
- PEX5L (peroxisomal biogenesis factor 5 like)
- PHLDB1 (pleckstrin homology like domain family B member 1)
- DKK3 (dickkopf Wnt signaling pathway inhibitor 3)
- PDHB (pyruvate dehydrogenase E1 subunit beta)
- KLHL4 (kelch like family member 4)
- ZBTB7C (zinc finger and BTB domain containing 7C)
- TMEFF2 (transmembrane protein with EGF like and two follistatin like domains 2)
- GPT2 (glutamic--pyruvic transaminase 2)
- SF3B1 (splicing factor 3b subunit 1)
- ACADVL (acyl-CoA dehydrogenase very long chain)
- GRIA2 (glutamate ionotropic receptor AMPA type subunit 2)
- STOX2 (storkhead box 2)
- PCBP3 (poly(rC) binding protein 3)
- TTLL7 (tubulin tyrosine ligase like 7)
- POLE4 (DNA polymerase epsilon 4, accessory subunit)
- MAGI2 (membrane associated guanylate kinase, WW and PDZ domain containing 2)
- PCYT1B (phosphate cytidylyltransferase 1B, choline)
- ZFYVE27 (zinc finger FYVE-type containing 27)
- KIAA1671 (KIAA1671)
- FUT9 (fucosyltransferase 9)
- RAD9A (RAD9 checkpoint clamp component A)
- DNER (delta/notch like EGF repeat containing)
- PPM1G (protein phosphatase, Mg2+/Mn2+ dependent 1G)
- NRXN3 (neurexin 3)
- MICALL2 (MICAL like 2)
- KIRREL3 (kirre like nephrin family adhesion molecule 3)
- NFIB (nuclear factor I B)
- LAMTOR5 (late endosomal/lysosomal adaptor, MAPK and MTOR activator 5)
- PPFIBP1 (PPFIB scaffold protein 1)
- ANO4 (anoctamin 4)
- SPOCK1 (SPARC (osteonectin), cwcv and kazal like domains proteoglycan 1)
- WDR91 (WD repeat domain 91)
- TFPT (TCF3 fusion partner)
- GLUL (glutamate-ammonia ligase)
- ST18 (ST18 C2H2C-type zinc finger transcription factor)
- PCSK2 (proprotein convertase subtilisin/kexin type 2)
- DIP2C (DIP2 acetate--CoA ligase C (putative))
- PPP2R3A (protein phosphatase 2 regulatory subunit B''alpha)
- LMBRD1 (LMBR1 domain containing 1)
- MYO6 (myosin VI)
- CTNND2 (catenin delta 2)
- CCDC92 (coiled-coil domain containing 92)
- ADAMTS6 (ADAM metallopeptidase with thrombospondin type 1 motif 6)
- RBX1 (ring-box 1)
- PGAP1 (post-GPI attachment to proteins inositol deacylase 1)
- SNX1 (sorting nexin 1)
- LRP2BP (LRP2 binding protein)
- KAT2A (lysine acetyltransferase 2A)
